Organism: Homo sapiens
Source: ChEA3 tissue library, adipose
Content: genes co-expressed with the factor in samples of this tissue

Co-expressed genes (300):
MRPS30, ZKSCAN5, KIAA1586, AASDH, ZNF17, PIGN, ZNF772, MTAP, TOR1AIP2, ZNF35, ZRANB3, ZNF616, SSR1, GTPBP8, STYX, FBXO22, RLIM, GALK2, PRORP, MIB1, KBTBD6, IBTK, UBE3D, ZBTB24, ZNF484,
TMEM184C, FERRY3, SPRTN, RANBP17, CEP76, G3BP1, COA7, FSBP, POFUT3, DNAH14, SYDE2, ASCC3, CAND1, SEC23A, FAM151B, UBXN2A, OMA1, TAF2, SLC30A6, DCAF13, PTCD2, USP45, RARS1, FASTKD2, ZNF542P,
APLF, SKIC3, INIP, OTULIN, TEFM, ZFP82, CACUL1, ZNF543, MPHOSPH9, SFXN1, QRSL1, MTFR1, PPAT, TGS1, SLC35F5, ANKRD13C, ZNF286A, CENPL, CATSPERT, PDE12, SMU1, TMX2P1, MTPAP, TOGARAM1, MRPL19,
USP38, USP46, GFPT1, HBS1L, NUP35, ZNF280C, TMEM33, SYAP1, VMA21, SLC30A9, ZNF626, TNPO1, EXOC8, SRFBP1, CARNMT1, ZNF20, ZNF697, ZNF555, ZNF283, DNAJC16, ZNF225, ERCC6L2, REST, TMTC3, INTS13,
NSUN3, ZNF132, ZNF669, WDR12, ANAPC1, PAFAH1B2, SLC35A5, ZNF776, PRMT3, TMEM232, REV3L, MED18, EIF2AK4, ZZZ3, GATC, SLC39A9, ARMC8, RIMOC1, MTERF1, ZNF565, SELENOI, LRRC58, ZNF624, TRIM23, ZNF81,
FBXO28, PANK2, TASOR2, UTP20, ZNF124, ZNF586, SRD5A1, BZW1P2, KIAA0586, VPS37A, KLHL11, DNM1P47, ERCC8, PPM1D, WDR41, INTS2, ATL3, POLH, DIS3, DSEL, NANP, HECTD1, MSANTD4, HDIP1, NOC3L,
EXOSC3, APELA, CCDC7, NBAS, ZYG11B, THAP6, FBXO30, NAA25, C11orf65, CLPX, AL109923.1, ZNF485, ZNF433, SLC35B4, YME1L1, ZNF880, POLR2B, TBC1D19, NSFP1, AP4E1, DOCK7, HACD3, DMXL1, CATSPERE, FKTN,
PPEF2, METTL15, CCDC138, ZBTB3, WDR3, ZNF45, ARFGEF2, CYP20A1, UTP23, MED17, RAP1GDS1, B3GALNT2, ABCE1, FOCAD, ZNF229, DCTN4, MRPL30, PTPRG, COPB1, WASHC4, TP53RK, LZIC, UBE4A, ZNF627, MFAP3,
DHX29, ATR, CCNT1, USO1, ZNF260, UHMK1, MDM2, C6orf120, NDUFS1, RPE, TUBGCP5, PTPDC1, DHX32, TBCCD1, GTPBP10, UGGT2, TRIM37, NIM1K, DNAI3, GTF2H3, DNAJC24, ZNF790, ASCC1, ZUP1, RP11-578F21.1,
FAF2, DDX20, GUF1, POLR3B, BORCS5, ZNF587B, RBM12, APPBP2, SNX14, ZNF879, RAD51B, ZNF544, CCNG1, AKAP10, ZNF233, TMED8, PCDHGA1, RTCA, PUS7L, GNAI3, ZNF623, ZW10, ZNF614, DNAI4, ARHGAP12,
MOSPD2, MSH6, VTI1A, DHX8, KIAA0825, TMPPE, IARS1, SPG11, GPR180, C5orf22, PTPN13, AL356053.1, GEMIN5, NUP155, MAPK6, GSTCD, NCR3LG1, FANCM, KLHL9, PCDHGA8, LNPK, FAM216A, MAGT1, ZSCAN23, PPP2R3A,
GEMIN2, OLAH, WARS2, PLEKHA8, CCDC43, CYP51A1, TCAIM, HARBI1, HEATR1, KDM5A, GSR, PRKD3, ZNF644, AFG3L2, UBE3A, RP11-598P20.3, OGFOD1, TEX10, EDEM3, VIRMA, GTPBP4, FRRS1, INVS, TRPM7, PHTF1

Transcription factor: ZNF563 (zinc finger protein 563)
